GO term: GMP kinase activity
Species: Homo sapiens
Database: Gene Ontology annotations
Description: Catalysis of the reaction: ATP + GMP = ADP + GDP.
Identifier: GO:0004385
Parent terms: is a nucleoside monophosphate kinase activity
Aspect: molecular function
Evidence codes: EXP inferred from experiment; IBA biological aspect of ancestor; IDA direct assay; IEA electronic annotation; IMP mutant phenotype; NAS non-traceable author statement; TAS traceable author statement

Genes annotated directly (8):
- MAGI3 (membrane associated guanylate kinase, WW and PDZ domain containing 3): enables, NAS PMID:10748157
- MPP1 (MAGUK p55 scaffold protein 1): enables, TAS PMID:1310897; IEA
- CARD11 (caspase recruitment domain family member 11): enables, NAS PMID:11278692
- CASK (calcium/calmodulin dependent serine protein kinase): enables, TAS PMID:9660868; IEA
- GUK1 (guanylate kinase 1): enables, IMP PMID:31201273; EXP PMID:8663313; IDA PMID:8663313; TAS; 2 more
- DLG1 (discs large MAGUK scaffold protein 1): enables, TAS PMID:7937897
- DLG2 (discs large MAGUK scaffold protein 2): enables, TAS PMID:8755482
- TJP2 (tight junction protein 2): enables, TAS PMID:8824195
